# rhinotracheitis

Organism: Homo sapiens
Source: Harmonizome dataset DISEASES Text-mining Gene-Disease Association Evidence Scores
Set type: disease
Association: gene-disease associations from automated text-mining of biomedical literature
Measurement: association by text-mining

An upper respiratory tract disease involving inflammation of the nasal cavities and trachea caused by feline herpesvirus 1, of the family Herpesviridae in cats and especially young kittens that is characterized by sneezing, conjunctivitis with discharge, and nasal discharges. (Human Disease Ontology, DOID_0050084)

Genes (25):
PI3, HASPIN, CATSPER1, ACKR1, MAFF, GYPC, MX2, MNT, DMBT1, NT5C, ICAM3, IFNA1, MLN, NEUROD1, MX1, IFNG, PRRC2A, EDA, APOLD1, CD79A, LMNA, ABCA1, MTSS1, PGF, TERT
